# Fetal Development-L2-Kidney-Erythroblasts

Organism: Homo sapiens
Source: Enrichr library Azimuth 2023
Set type: marker genes of a cell type
Resource: https://azimuth.hubmapconsortium.org/

Genes (9):
- AHSP (alpha hemoglobin stabilizing protein)
- ALAS2 (5'-aminolevulinate synthase 2)
- ARHGAP10 (Rho GTPase activating protein 10)
- GATC (glutamyl-tRNA amidotransferase subunit C)
- HBG2 (hemoglobin subunit gamma 2)
- HBM (hemoglobin subunit mu)
- HEMGN (hemogen)
- SPTA1 (spectrin alpha, erythrocytic 1)
- TOPORS (TOP1 binding arginine/serine rich protein, E3 ubiquitin ligase)
